# protein polyubiquitination (GO:0000209)

Organism: Homo sapiens
Source: miEAA, GO Annotations indirect mature

microRNAs (1588):
hsa-miR-497-5p, hsa-miR-6771-3p, hsa-miR-499b-5p, hsa-miR-1256, hsa-miR-1322, hsa-miR-302c-5p, hsa-miR-485-3p, hsa-miR-4294, hsa-miR-4269, hsa-miR-650, hsa-miR-6746-5p, hsa-miR-3688-5p, hsa-miR-4653-3p, hsa-miR-15a-5p, hsa-miR-4445-5p, hsa-miR-664a-5p, hsa-miR-7160-5p, hsa-miR-8083, hsa-miR-345-3p, hsa-miR-877-3p, hsa-miR-3622b-5p, hsa-miR-6736-5p, hsa-miR-3689b-3p, hsa-miR-5681a, hsa-miR-3198,
hsa-miR-4478, hsa-miR-6800-5p, hsa-miR-4519, hsa-miR-3191-3p, hsa-miR-6865-5p, hsa-miR-383-3p, hsa-miR-497-3p, hsa-miR-6864-5p, hsa-miR-519a-3p, hsa-miR-4465, hsa-miR-3671, hsa-miR-4708-5p, hsa-miR-146a-3p, hsa-miR-4434, hsa-miR-4453, hsa-miR-1184, hsa-miR-3120-5p, hsa-miR-1255b-5p, hsa-miR-4797-5p, hsa-miR-6853-3p, hsa-miR-10a-5p, hsa-miR-765, hsa-miR-212-3p, hsa-miR-6722-5p, hsa-miR-4534,
hsa-miR-4455, hsa-miR-1252-5p, hsa-miR-4694-3p, hsa-miR-3137, hsa-miR-1257, hsa-miR-6795-5p, hsa-miR-6763-5p, hsa-miR-183-3p, hsa-miR-7161-5p, hsa-miR-548f-3p, hsa-miR-362-3p, hsa-miR-4635, hsa-miR-3130-5p, hsa-miR-6720-5p, hsa-miR-8084, hsa-miR-486-3p, hsa-miR-6805-3p, hsa-miR-190a-5p, hsa-miR-5011-5p, hsa-miR-1912-3p, hsa-miR-939-3p, hsa-miR-6845-3p, hsa-miR-556-3p, hsa-miR-4789-5p, hsa-miR-21-5p,
hsa-miR-3158-5p, hsa-miR-432-5p, hsa-miR-149-5p, hsa-miR-1185-2-3p, hsa-miR-210-5p, hsa-miR-7153-5p, hsa-miR-4651, hsa-miR-6796-5p, hsa-miR-4483, hsa-miR-4786-3p, hsa-miR-548m, hsa-miR-203a-3p, hsa-miR-3202, hsa-miR-548l, hsa-miR-30e-3p, hsa-miR-520h, hsa-miR-4760-3p, hsa-miR-6758-3p, hsa-miR-4668-3p, hsa-miR-4430, hsa-miR-6878-3p, hsa-miR-4327, hsa-miR-3125, hsa-miR-548ap-5p, hsa-miR-6849-5p,
hsa-miR-4313, hsa-miR-5579-3p, hsa-miR-1247-3p, hsa-miR-3689a-5p, hsa-miR-3689d, hsa-miR-6752-5p, hsa-miR-607, hsa-miR-148b-3p, hsa-miR-1915-5p, hsa-miR-548aq-3p, hsa-miR-299-5p, hsa-miR-4703-5p, hsa-miR-548x-3p, hsa-miR-4709-3p, hsa-miR-10a-3p, hsa-miR-6726-5p, hsa-miR-6835-3p, hsa-miR-206, hsa-miR-219a-5p, hsa-miR-3617-3p, hsa-miR-455-5p, hsa-miR-103a-3p, hsa-miR-502-3p, hsa-miR-4649-3p, hsa-miR-520e-3p,
hsa-miR-3149, hsa-miR-4481, hsa-miR-3927-3p, hsa-miR-365b-3p, hsa-miR-382-5p, hsa-miR-6799-5p, hsa-miR-3194-3p, hsa-miR-6083, hsa-miR-1273c, hsa-miR-3160-3p, hsa-miR-5197-3p, hsa-miR-671-5p, hsa-miR-6772-5p, hsa-miR-330-5p, hsa-miR-6823-3p, hsa-miR-4710, hsa-miR-660-3p, hsa-miR-3126-3p, hsa-miR-4804-3p, hsa-miR-7110-5p, hsa-miR-4254, hsa-miR-4714-3p, hsa-miR-367-5p, hsa-miR-409-3p, hsa-miR-542-5p,
hsa-miR-16-1-3p, hsa-miR-185-5p, hsa-miR-423-3p, hsa-miR-190a-3p, hsa-miR-4666a-3p, hsa-miR-4524b-3p, hsa-miR-603, hsa-miR-6732-5p, hsa-miR-449a, hsa-miR-570-3p, hsa-miR-3190-3p, hsa-miR-3140-3p, hsa-miR-1260b, hsa-miR-141-3p, hsa-miR-3976, hsa-miR-4666a-5p, hsa-miR-132-3p, hsa-miR-4302, hsa-miR-7976, hsa-miR-4319, hsa-miR-513a-5p, hsa-miR-3915, hsa-miR-511-3p, hsa-miR-4733-5p, hsa-miR-372-5p,
hsa-miR-6885-3p, hsa-miR-1200, hsa-miR-6505-5p, hsa-miR-371a-5p, hsa-miR-6504-3p, hsa-miR-3173-3p, hsa-miR-1226-3p, hsa-miR-3974, hsa-miR-302b-3p, hsa-miR-6872-3p, hsa-miR-802, hsa-miR-498-5p, hsa-miR-758-3p, hsa-miR-6890-5p, hsa-miR-4642, hsa-miR-5010-5p, hsa-miR-658, hsa-miR-1266-3p, hsa-miR-3928-5p, hsa-miR-3620-3p, hsa-miR-3117-3p, hsa-miR-5009-3p, hsa-miR-452-3p, hsa-miR-4652-3p, hsa-miR-3124-3p,
hsa-miR-29a-3p, hsa-miR-100-3p, hsa-miR-6508-3p, hsa-miR-196a-3p, hsa-miR-195-5p, hsa-miR-5100, hsa-miR-144-3p, hsa-miR-4525, hsa-miR-3115, hsa-miR-5694, hsa-miR-4720-3p, hsa-miR-6829-3p, hsa-miR-7704, hsa-miR-483-5p, hsa-miR-9500, hsa-miR-8064, hsa-miR-4273, hsa-miR-6803-5p, hsa-miR-6511a-5p, hsa-miR-5580-3p, hsa-miR-1261, hsa-miR-4712-3p, hsa-miR-5087, hsa-miR-548as-5p, hsa-miR-4508,
hsa-miR-4310, hsa-miR-501-5p, hsa-miR-370-3p, hsa-miR-6088, hsa-miR-5186, hsa-miR-892c-3p, hsa-miR-4535, hsa-miR-519c-3p, hsa-miR-6742-3p, hsa-miR-3679-3p, hsa-miR-548j-3p, hsa-miR-7158-3p, hsa-miR-135a-5p, hsa-miR-4700-3p, hsa-miR-23b-3p, hsa-miR-6857-5p, hsa-miR-593-5p, hsa-miR-7-2-3p, hsa-miR-1233-5p, hsa-miR-6835-5p, hsa-miR-659-3p, hsa-miR-6759-5p, hsa-miR-6728-5p, hsa-miR-3129-5p, hsa-miR-3154,
hsa-miR-323a-5p, hsa-miR-7152-5p, hsa-miR-3152-5p, hsa-miR-6792-3p, hsa-miR-944, hsa-miR-374a-5p, hsa-miR-3192-5p, hsa-miR-3613-3p, hsa-miR-6133, hsa-miR-2113, hsa-miR-653-5p, hsa-miR-8082, hsa-miR-4495, hsa-miR-6817-3p, hsa-miR-769-3p, hsa-miR-630, hsa-miR-302c-3p, hsa-miR-1248, hsa-miR-6802-5p, hsa-miR-873-5p, hsa-miR-4469, hsa-miR-150-3p, hsa-miR-3155a, hsa-miR-3175, hsa-miR-5591-3p,
hsa-miR-4766-5p, hsa-miR-6801-5p, hsa-miR-7159-5p, hsa-miR-4762-5p, hsa-miR-4633-3p, hsa-miR-935, hsa-miR-4309, hsa-miR-6744-3p, hsa-miR-329-3p, hsa-miR-6867-5p, hsa-miR-1206, hsa-miR-6754-5p, hsa-miR-19a-3p, hsa-miR-4528, hsa-miR-3127-3p, hsa-miR-130b-3p, hsa-miR-106b-3p, hsa-miR-99b-3p, hsa-miR-29b-1-5p, hsa-miR-224-3p, hsa-miR-6790-5p, hsa-miR-2355-5p, hsa-miR-125b-5p, hsa-miR-532-3p, hsa-miR-4289,
hsa-miR-490-3p, hsa-miR-4477b, hsa-miR-6778-5p, hsa-miR-548z, hsa-miR-548au-5p, hsa-miR-4691-3p, hsa-miR-3189-3p, hsa-miR-642a-5p, hsa-miR-515-5p, hsa-miR-6729-5p, hsa-miR-454-3p, hsa-miR-5690, hsa-miR-6883-3p, hsa-miR-6856-5p, hsa-miR-6738-3p, hsa-miR-583, hsa-miR-4436a, hsa-miR-106b-5p, hsa-miR-4764-5p, hsa-miR-4266, hsa-miR-22-5p, hsa-miR-5696, hsa-miR-6076, hsa-miR-5587-5p, hsa-miR-1233-3p,
hsa-miR-1321, hsa-miR-505-3p, hsa-miR-4765, hsa-miR-580-3p, hsa-miR-6887-5p, hsa-miR-8055, hsa-miR-4645-3p, hsa-miR-1281, hsa-miR-661, hsa-miR-3689e, hsa-miR-361-5p, hsa-miR-181d-5p, hsa-miR-5787, hsa-miR-6716-5p, hsa-miR-6761-5p, hsa-miR-3182, hsa-miR-136-5p, hsa-miR-6739-3p, hsa-miR-3973, hsa-miR-3661, hsa-miR-4643, hsa-miR-495-5p, hsa-miR-373-3p, hsa-miR-6810-3p, hsa-miR-5692b,
hsa-miR-3686, hsa-miR-6887-3p, hsa-miR-148b-5p, hsa-miR-190b-5p, hsa-miR-1238-5p, hsa-miR-192-5p, hsa-miR-548av-3p, hsa-miR-26a-5p, hsa-miR-141-5p, hsa-miR-25-5p, hsa-miR-4791, hsa-miR-6737-5p, hsa-miR-4786-5p, hsa-miR-1273h-5p, hsa-miR-4743-3p, hsa-miR-4692, hsa-miR-5589-5p, hsa-miR-484, hsa-miR-4659b-3p, hsa-miR-218-2-3p, hsa-miR-5582-3p, hsa-miR-6745, hsa-miR-208b-5p, hsa-miR-518f-3p, hsa-miR-454-5p,
hsa-miR-3663-5p, hsa-miR-2116-5p, hsa-miR-1296-5p, hsa-miR-6877-3p, hsa-miR-1267, hsa-let-7f-1-3p, hsa-miR-194-3p, hsa-miR-5698, hsa-miR-6871-3p, hsa-miR-7854-3p, hsa-miR-521, hsa-miR-5195-5p, hsa-miR-153-5p, hsa-miR-5697, hsa-miR-3150b-3p, hsa-miR-3612, hsa-let-7c-5p, hsa-miR-1178-5p, hsa-miR-764, hsa-miR-6873-3p, hsa-miR-153-3p, hsa-miR-203a-5p, hsa-miR-4748, hsa-miR-4774-3p, hsa-miR-374a-3p,
hsa-miR-548ag, hsa-miR-128-3p, hsa-miR-3934-5p, hsa-miR-200a-5p, hsa-miR-379-3p, hsa-miR-7111-5p, hsa-miR-4725-3p, hsa-miR-609, hsa-miR-6849-3p, hsa-miR-4464, hsa-miR-138-2-3p, hsa-miR-4513, hsa-miR-2278, hsa-miR-520c-3p, hsa-miR-3926, hsa-miR-197-3p, hsa-miR-4280, hsa-miR-376c-3p, hsa-miR-32-3p, hsa-miR-4770, hsa-miR-657, hsa-miR-6893-3p, hsa-miR-6128, hsa-miR-4705, hsa-miR-548g-5p,
hsa-miR-5588-3p, hsa-miR-6884-5p, hsa-miR-93-5p, hsa-miR-34b-5p, hsa-miR-548i, hsa-miR-384, hsa-miR-200c-5p, hsa-miR-330-3p, hsa-miR-20a-3p, hsa-miR-208a-5p, hsa-miR-6831-5p, hsa-miR-3666, hsa-miR-300, hsa-miR-3652, hsa-miR-449b-3p, hsa-miR-924, hsa-miR-3919, hsa-miR-532-5p, hsa-miR-522-3p, hsa-miR-6765-5p, hsa-miR-133b, hsa-miR-573, hsa-miR-492, hsa-miR-382-3p, hsa-miR-363-3p,
hsa-let-7i-5p, hsa-miR-7156-5p, hsa-miR-3122, hsa-miR-5194, hsa-miR-1228-3p, hsa-miR-5001-3p, hsa-miR-5688, hsa-miR-133a-3p, hsa-miR-3131, hsa-miR-6793-5p, hsa-miR-138-1-3p, hsa-miR-3074-5p, hsa-miR-1298-3p, hsa-miR-526b-3p, hsa-miR-6074, hsa-miR-324-5p, hsa-miR-4486, hsa-miR-5590-3p, hsa-miR-6806-5p, hsa-miR-3148, hsa-miR-369-3p, hsa-miR-150-5p, hsa-miR-4438, hsa-miR-6502-3p, hsa-miR-1270,
hsa-miR-574-5p, hsa-miR-20b-3p, hsa-miR-3529-5p, hsa-miR-6827-5p, hsa-miR-6715a-3p, hsa-miR-92a-3p, hsa-miR-6750-3p, hsa-miR-519e-5p, hsa-miR-33a-3p, hsa-miR-2110, hsa-miR-7-1-3p, hsa-miR-552-5p, hsa-miR-1205, hsa-miR-6842-3p, hsa-miR-548k, hsa-miR-4776-3p, hsa-miR-548an, hsa-miR-4695-5p, hsa-miR-3168, hsa-miR-7703, hsa-miR-135b-5p, hsa-miR-584-5p, hsa-miR-1277-5p, hsa-miR-518a-5p, hsa-miR-548x-5p,
hsa-miR-196a-5p, hsa-miR-205-5p, hsa-miR-6874-3p, hsa-miR-486-5p, hsa-miR-203b-3p, hsa-miR-6812-5p, hsa-miR-452-5p, hsa-miR-198, hsa-miR-208a-3p, hsa-miR-4753-3p, hsa-miR-4769-5p, hsa-miR-5089-5p, hsa-miR-6500-3p, hsa-miR-548h-3p, hsa-miR-3619-5p, hsa-miR-34c-5p, hsa-miR-181c-5p, hsa-miR-4658, hsa-miR-615-5p, hsa-miR-4722-3p, hsa-miR-5699-3p, hsa-miR-6880-5p, hsa-miR-2909, hsa-miR-3912-5p, hsa-miR-18a-5p,
hsa-miR-6079, hsa-miR-4476, hsa-miR-4520-3p, hsa-miR-1976, hsa-miR-487a-5p, hsa-miR-549a-3p, hsa-miR-4517, hsa-miR-4521, hsa-miR-758-5p, hsa-miR-7162-5p, hsa-miR-329-5p, hsa-miR-744-5p, hsa-miR-191-5p, hsa-miR-596, hsa-miR-3938, hsa-miR-5000-3p, hsa-miR-1253, hsa-miR-1305, hsa-miR-510-3p, hsa-miR-6748-3p, hsa-miR-208b-3p, hsa-miR-6779-5p, hsa-miR-5008-5p, hsa-miR-3614-5p, hsa-miR-4456,
hsa-miR-4728-5p, hsa-miR-6890-3p, hsa-miR-7113-3p, hsa-miR-548q, hsa-miR-6501-5p, hsa-miR-4424, hsa-miR-6842-5p, hsa-miR-30a-3p, hsa-miR-6776-5p, hsa-miR-548c-3p, hsa-miR-4274, hsa-miR-143-3p, hsa-miR-3663-3p, hsa-miR-29b-2-5p, hsa-miR-1228-5p, hsa-miR-1179, hsa-miR-124-3p, hsa-miR-4282, hsa-miR-5572, hsa-miR-887-5p, hsa-miR-4665-5p, hsa-miR-7114-5p, hsa-miR-297, hsa-miR-655-5p, hsa-miR-9-3p,
hsa-miR-675-5p, hsa-miR-2114-5p, hsa-miR-448, hsa-miR-1295b-5p, hsa-miR-8069, hsa-miR-885-5p, hsa-miR-766-3p, hsa-miR-1236-3p, hsa-miR-195-3p, hsa-miR-4644, hsa-miR-509-5p, hsa-miR-92a-2-5p, hsa-miR-6851-5p, hsa-miR-1224-5p, hsa-miR-4657, hsa-miR-548ar-3p, hsa-miR-3144-5p, hsa-miR-4533, hsa-miR-8068, hsa-miR-633, hsa-miR-183-5p, hsa-miR-3121-3p, hsa-miR-541-3p, hsa-miR-6822-5p, hsa-miR-5581-5p,
hsa-miR-1468-3p, hsa-miR-135b-3p, hsa-miR-19b-3p, hsa-miR-5586-3p, hsa-miR-29b-3p, hsa-miR-374c-5p, hsa-miR-4800-5p, hsa-miR-6847-5p, hsa-miR-3689b-5p, hsa-miR-27b-3p, hsa-miR-3664-3p, hsa-miR-5682, hsa-miR-4510, hsa-miR-6826-3p, hsa-miR-365a-5p, hsa-miR-30b-3p, hsa-miR-107, hsa-miR-5003-3p, hsa-miR-199a-3p, hsa-miR-20b-5p, hsa-miR-222-3p, hsa-miR-2682-5p, hsa-miR-6815-5p, hsa-miR-505-5p, hsa-miR-520g-3p,
hsa-miR-3152-3p, hsa-miR-339-5p, hsa-miR-3688-3p, hsa-miR-590-3p, hsa-miR-3913-3p, hsa-miR-145-5p, hsa-miR-4524a-5p, hsa-miR-6126, hsa-miR-509-3-5p, hsa-miR-6124, hsa-miR-5680, hsa-miR-8076, hsa-miR-495-3p, hsa-miR-5591-5p, hsa-miR-92a-1-5p, hsa-miR-504-3p, hsa-miR-96-5p, hsa-miR-6738-5p, hsa-miR-6807-3p, hsa-miR-761, hsa-miR-510-5p, hsa-miR-3613-5p, hsa-miR-3935, hsa-miR-4660, hsa-miR-377-5p,
hsa-miR-6077, hsa-miR-222-5p, hsa-miR-381-3p, hsa-miR-708-5p, hsa-miR-4691-5p, hsa-miR-518c-3p, hsa-miR-4755-5p, hsa-miR-4750-5p, hsa-miR-548y, hsa-miR-6868-3p, hsa-miR-20a-5p, hsa-miR-485-5p, hsa-miR-6854-5p, hsa-miR-1304-3p, hsa-miR-6747-3p, hsa-miR-149-3p, hsa-miR-3162-3p, hsa-miR-1227-3p, hsa-miR-449c-5p, hsa-miR-3681-3p, hsa-miR-4790-5p, hsa-miR-6516-5p, hsa-miR-6134, hsa-let-7e-5p, hsa-miR-6807-5p,
hsa-miR-548ar-5p, hsa-miR-520d-3p, hsa-miR-548aq-5p, hsa-miR-144-5p, hsa-miR-3135b, hsa-miR-6811-5p, hsa-miR-4306, hsa-miR-506-5p, hsa-miR-4795-5p, hsa-miR-493-5p, hsa-miR-3120-3p, hsa-miR-1231, hsa-miR-5584-3p, hsa-miR-6802-3p, hsa-miR-6780b-5p, hsa-miR-554, hsa-miR-5579-5p, hsa-miR-3675-5p, hsa-miR-4744, hsa-miR-4639-3p, hsa-miR-5703, hsa-miR-759, hsa-miR-6843-3p, hsa-miR-6857-3p, hsa-miR-5689,
hsa-miR-4742-5p, hsa-miR-4536-5p, hsa-miR-4773, hsa-miR-664b-3p, hsa-miR-576-3p, hsa-miR-520f-3p, hsa-miR-26a-2-3p, hsa-miR-6748-5p, hsa-miR-6833-5p, hsa-miR-6089, hsa-miR-3685, hsa-miR-6758-5p, hsa-miR-199b-3p, hsa-miR-4470, hsa-miR-3650, hsa-miR-338-3p, hsa-miR-98-3p, hsa-miR-600, hsa-miR-1343-3p, hsa-miR-146a-5p, hsa-miR-4537, hsa-miR-6499-3p, hsa-miR-519b-3p, hsa-miR-5088-3p, hsa-miR-4755-3p,
hsa-miR-3609, hsa-miR-8054, hsa-miR-4252, hsa-miR-605-3p, hsa-miR-3136-5p, hsa-miR-3940-3p, hsa-miR-3199, hsa-miR-6796-3p, hsa-miR-627-3p, hsa-miR-298, hsa-miR-4300, hsa-miR-3662, hsa-miR-4428, hsa-miR-1262, hsa-miR-4451, hsa-miR-27a-3p, hsa-miR-3170, hsa-miR-6769b-5p, hsa-miR-3178, hsa-miR-6895-3p, hsa-miR-4760-5p, hsa-miR-676-5p, hsa-miR-4270, hsa-miR-6865-3p, hsa-miR-541-5p,
hsa-miR-4446-5p, hsa-miR-6791-3p, hsa-miR-4652-5p, hsa-miR-922, hsa-miR-4421, hsa-miR-7853-5p, hsa-miR-4458, hsa-miR-1276, hsa-miR-3123, hsa-miR-1301-3p, hsa-miR-2276-5p, hsa-miR-5196-5p, hsa-miR-940, hsa-miR-6866-3p, hsa-miR-548ai, hsa-miR-665, hsa-miR-570-5p, hsa-miR-579-3p, hsa-miR-7977, hsa-miR-152-3p, hsa-miR-33b-5p, hsa-miR-6733-5p, hsa-miR-3689f, hsa-miR-4714-5p, hsa-miR-140-3p,
hsa-miR-130a-3p, hsa-miR-146b-5p, hsa-miR-214-3p, hsa-miR-34a-3p, hsa-miR-202-5p, hsa-miR-3144-3p, hsa-miR-548p, hsa-miR-5187-3p, hsa-miR-10b-3p, hsa-miR-4761-3p, hsa-miR-337-5p, hsa-miR-585-5p, hsa-miR-30b-5p, hsa-miR-223-5p, hsa-miR-31-3p, hsa-miR-26a-1-3p, hsa-miR-6832-5p, hsa-miR-204-5p, hsa-miR-548ae-3p, hsa-miR-4324, hsa-miR-3714, hsa-miR-122-3p, hsa-miR-32-5p, hsa-miR-2052, hsa-miR-585-3p,
hsa-miR-4311, hsa-miR-619-5p, hsa-miR-6888-5p, hsa-miR-4447, hsa-miR-6751-5p, hsa-miR-4276, hsa-miR-7843-3p, hsa-miR-1255a, hsa-miR-939-5p, hsa-miR-1178-3p, hsa-miR-4284, hsa-miR-548f-5p, hsa-miR-548w, hsa-miR-3177-5p, hsa-miR-4778-3p, hsa-miR-892c-5p, hsa-miR-6715b-3p, hsa-miR-3941, hsa-miR-624-3p, hsa-miR-6756-5p, hsa-miR-188-3p, hsa-miR-1294, hsa-miR-499a-5p, hsa-miR-92b-3p, hsa-miR-320c,
hsa-miR-660-5p, hsa-miR-15b-5p, hsa-miR-6844, hsa-miR-6750-5p, hsa-miR-6736-3p, hsa-miR-548bb-3p, hsa-miR-151a-5p, hsa-miR-362-5p, hsa-miR-122-5p, hsa-miR-4689, hsa-miR-2054, hsa-miR-6819-3p, hsa-miR-4500, hsa-miR-7852-3p, hsa-miR-4491, hsa-miR-26b-5p, hsa-miR-769-5p, hsa-miR-4775, hsa-miR-342-3p, hsa-miR-186-5p, hsa-miR-6818-3p, hsa-miR-4530, hsa-miR-7849-3p, hsa-miR-616-5p, hsa-miR-891a-3p,
hsa-miR-6794-5p, hsa-miR-1265, hsa-miR-4257, hsa-miR-4516, hsa-miR-4793-3p, hsa-miR-6769a-3p, hsa-miR-6816-5p, hsa-miR-636, hsa-miR-6818-5p, hsa-miR-196b-5p, hsa-miR-6769a-5p, hsa-miR-7108-5p, hsa-miR-302e, hsa-miR-6510-5p, hsa-miR-4422, hsa-miR-1304-5p, hsa-miR-3163, hsa-miR-5700, hsa-miR-424-3p, hsa-miR-502-5p, hsa-miR-4747-5p, hsa-miR-586, hsa-miR-5010-3p, hsa-miR-363-5p, hsa-miR-4494,
hsa-miR-6749-3p, hsa-miR-7154-3p, hsa-miR-4802-5p, hsa-miR-563, hsa-miR-142-5p, hsa-miR-4538, hsa-miR-548a-3p, hsa-miR-16-2-3p, hsa-miR-376b-3p, hsa-miR-1250-3p, hsa-miR-6891-5p, hsa-miR-4700-5p, hsa-miR-8052, hsa-miR-200a-3p, hsa-miR-6875-3p, hsa-miR-8087, hsa-miR-4723-5p, hsa-miR-320b, hsa-miR-4650-3p, hsa-miR-6798-3p, hsa-miR-5196-3p, hsa-miR-6892-3p, hsa-miR-4704-5p, hsa-miR-4649-5p, hsa-miR-30c-1-3p,
hsa-miR-6793-3p, hsa-miR-219b-3p, hsa-miR-4505, hsa-miR-599, hsa-miR-301a-3p, hsa-miR-942-3p, hsa-miR-6881-5p, hsa-miR-4301, hsa-miR-4745-5p, hsa-miR-4322, hsa-miR-513b-5p, hsa-miR-4524a-3p, hsa-miR-508-3p, hsa-miR-6894-5p, hsa-miR-7155-3p, hsa-miR-376a-3p, hsa-miR-548e-5p, hsa-miR-4468, hsa-miR-548o-5p, hsa-miR-942-5p, hsa-miR-4433a-5p, hsa-miR-3672, hsa-miR-1914-3p, hsa-miR-3692-3p, hsa-miR-548az-3p,
hsa-miR-548aw, hsa-miR-516b-3p, hsa-miR-877-5p, hsa-miR-4802-3p, hsa-miR-6855-3p, hsa-miR-3606-3p, hsa-miR-1297, hsa-miR-548s, hsa-miR-641, hsa-miR-4423-3p, hsa-miR-8067, hsa-miR-379-5p, hsa-miR-589-5p, hsa-miR-6731-3p, hsa-miR-5195-3p, hsa-miR-4776-5p, hsa-miR-5093, hsa-miR-511-5p, hsa-miR-544a, hsa-miR-4296, hsa-miR-551b-5p, hsa-miR-4515, hsa-miR-4731-5p, hsa-miR-520b-3p, hsa-miR-3187-3p,
hsa-miR-548am-5p, hsa-miR-4272, hsa-miR-555, hsa-miR-1249-5p, hsa-miR-8061, hsa-miR-512-5p, hsa-miR-556-5p, hsa-miR-24-3p, hsa-miR-412-3p, hsa-miR-423-5p, hsa-miR-3658, hsa-miR-3659, hsa-miR-6830-3p, hsa-miR-491-3p, hsa-miR-33b-3p, hsa-miR-421, hsa-miR-3161, hsa-miR-2114-3p, hsa-miR-219a-1-3p, hsa-miR-4719, hsa-miR-1271-5p, hsa-miR-4482-3p, hsa-miR-501-3p, hsa-miR-1293, hsa-miR-500b-3p,
hsa-miR-4683, hsa-miR-593-3p, hsa-miR-487b-5p, hsa-miR-4785, hsa-miR-200b-3p, hsa-miR-378j, hsa-miR-4648, hsa-miR-5693, hsa-miR-489-3p, hsa-miR-372-3p, hsa-miR-4506, hsa-miR-6809-3p, hsa-miR-548ae-5p, hsa-miR-4443, hsa-miR-182-3p, hsa-miR-365b-5p, hsa-miR-4756-5p, hsa-miR-410-3p, hsa-miR-30c-5p, hsa-miR-544b, hsa-miR-646, hsa-miR-6885-5p, hsa-miR-6516-3p, hsa-miR-450a-1-3p, hsa-miR-1272,
hsa-miR-6776-3p, hsa-miR-4768-3p, hsa-miR-328-5p, hsa-miR-3942-3p, hsa-miR-8060, hsa-miR-217-5p, hsa-miR-4531, hsa-miR-7112-3p, hsa-miR-377-3p, hsa-miR-7847-3p, hsa-miR-3617-5p, hsa-let-7b-3p, hsa-miR-4758-5p, hsa-miR-3913-5p, hsa-miR-6797-3p, hsa-miR-411-5p, hsa-miR-202-3p, hsa-miR-6766-3p, hsa-miR-3668, hsa-miR-6848-3p, hsa-miR-147a, hsa-miR-4740-3p, hsa-miR-4321, hsa-miR-138-5p, hsa-miR-192-3p,
hsa-miR-6797-5p, hsa-miR-4668-5p, hsa-miR-335-5p, hsa-miR-513c-3p, hsa-miR-3174, hsa-miR-133a-5p, hsa-miR-5705, hsa-miR-6826-5p, hsa-miR-373-5p, hsa-miR-98-5p, hsa-miR-95-5p, hsa-miR-215-5p, hsa-miR-3136-3p, hsa-miR-1275, hsa-miR-26b-3p, hsa-miR-6889-5p, hsa-miR-6514-3p, hsa-miR-17-3p, hsa-miR-450b-3p, hsa-miR-1324, hsa-miR-920, hsa-miR-3916, hsa-miR-6131, hsa-miR-548ba, hsa-miR-4271,
hsa-miR-519d-3p, hsa-miR-6892-5p, hsa-miR-548as-3p, hsa-miR-3157-5p, hsa-miR-6873-5p, hsa-miR-380-3p, hsa-miR-1343-5p, hsa-miR-3611, hsa-miR-6507-3p, hsa-miR-647, hsa-miR-3117-5p, hsa-miR-5691, hsa-miR-1229-5p, hsa-miR-4670-3p, hsa-let-7d-5p, hsa-miR-4485-3p, hsa-miR-7159-3p, hsa-miR-6869-5p, hsa-miR-6515-3p, hsa-let-7a-3p, hsa-miR-1237-3p, hsa-miR-1299, hsa-miR-4736, hsa-miR-6780a-3p, hsa-miR-4320,
hsa-miR-6501-3p, hsa-miR-876-3p, hsa-miR-6840-3p, hsa-miR-6743-5p, hsa-miR-4433b-3p, hsa-miR-4763-5p, hsa-miR-4757-5p, hsa-miR-216a-3p, hsa-miR-921, hsa-miR-567, hsa-miR-7106-5p, hsa-miR-6812-3p, hsa-miR-4680-5p, hsa-miR-6893-5p, hsa-miR-4330, hsa-miR-550b-3p, hsa-miR-548ac, hsa-miR-3682-5p, hsa-miR-4779, hsa-miR-513a-3p, hsa-miR-155-3p, hsa-miR-1915-3p, hsa-miR-4473, hsa-miR-4676-3p, hsa-miR-591,
hsa-miR-6782-5p, hsa-miR-620, hsa-miR-6859-5p, hsa-miR-4662a-5p, hsa-miR-514b-3p, hsa-miR-8080, hsa-miR-5685, hsa-miR-4803, hsa-miR-6787-3p, hsa-miR-6780a-5p, hsa-miR-539-3p, hsa-miR-4717-5p, hsa-miR-548ax, hsa-miR-4304, hsa-miR-4729, hsa-miR-1245b-3p, hsa-miR-3925-3p, hsa-miR-577, hsa-miR-7856-5p, hsa-miR-3681-5p, hsa-miR-30e-5p, hsa-miR-367-3p, hsa-miR-3156-5p, hsa-miR-200c-3p, hsa-miR-6766-5p,
hsa-miR-3132, hsa-miR-17-5p, hsa-miR-6824-5p, hsa-miR-8085, hsa-miR-6513-5p, hsa-miR-8063, hsa-miR-143-5p, hsa-miR-4265, hsa-miR-5006-3p, hsa-miR-193b-3p, hsa-miR-24-2-5p, hsa-miR-1825, hsa-miR-6727-3p, hsa-miR-324-3p, hsa-miR-3929, hsa-miR-6515-5p, hsa-miR-4789-3p, hsa-miR-4768-5p, hsa-miR-6720-3p, hsa-miR-654-5p, hsa-miR-3153, hsa-miR-4267, hsa-miR-30a-5p, hsa-miR-5692c, hsa-miR-6876-5p,
hsa-miR-6858-5p, hsa-miR-6832-3p, hsa-miR-6715b-5p, hsa-miR-4435, hsa-miR-101-5p, hsa-miR-1909-5p, hsa-miR-548ah-5p, hsa-miR-105-5p, hsa-miR-4701-5p, hsa-miR-6810-5p, hsa-miR-548ah-3p, hsa-miR-375-3p, hsa-miR-8071, hsa-miR-16-5p, hsa-miR-5695, hsa-miR-670-5p, hsa-miR-5192, hsa-miR-4439, hsa-miR-631, hsa-miR-4295, hsa-miR-3924, hsa-miR-6777-3p, hsa-miR-4739, hsa-miR-7110-3p, hsa-miR-548b-3p,
hsa-miR-223-3p, hsa-miR-4325, hsa-miR-25-3p, hsa-miR-6507-5p, hsa-miR-431-5p, hsa-miR-548ak, hsa-miR-520a-3p, hsa-miR-548ay-5p, hsa-miR-518d-3p, hsa-miR-527, hsa-miR-656-3p, hsa-miR-4477a, hsa-miR-3944-5p, hsa-miR-126-3p, hsa-miR-875-5p, hsa-miR-424-5p, hsa-miR-516a-5p, hsa-miR-524-5p, hsa-miR-6504-5p, hsa-miR-3150a-3p, hsa-miR-6739-5p, hsa-miR-4659a-3p, hsa-miR-6788-5p, hsa-miR-4796-3p, hsa-miR-182-5p,
hsa-miR-548c-5p, hsa-miR-3908, hsa-miR-548b-5p, hsa-miR-181a-5p, hsa-miR-766-5p, hsa-miR-6783-3p, hsa-miR-506-3p, hsa-miR-4441, hsa-miR-571, hsa-miR-425-5p, hsa-miR-6828-5p, hsa-miR-6820-5p, hsa-miR-6514-5p, hsa-let-7b-5p, hsa-miR-6805-5p, hsa-miR-4640-5p, hsa-miR-1827, hsa-miR-216b-3p, hsa-miR-302a-3p, hsa-miR-218-5p, hsa-miR-197-5p, hsa-miR-3646, hsa-miR-6506-5p, hsa-miR-122b-5p, hsa-miR-193a-3p,
hsa-miR-184, hsa-miR-5189-5p, hsa-miR-34c-3p, hsa-miR-2115-3p, hsa-miR-3187-5p, hsa-miR-514a-5p, hsa-miR-125a-5p, hsa-miR-6086, hsa-miR-4722-5p, hsa-miR-640, hsa-miR-6778-3p, hsa-miR-7162-3p, hsa-miR-3689c, hsa-miR-6792-5p, hsa-miR-3141, hsa-miR-186-3p, hsa-miR-494-3p, hsa-miR-4677-5p, hsa-miR-1306-5p, hsa-miR-4667-5p, hsa-miR-6129, hsa-miR-518a-3p, hsa-miR-4759, hsa-miR-6759-3p, hsa-miR-4475,
hsa-miR-1910-3p, hsa-miR-552-3p, hsa-miR-6500-5p, hsa-miR-15a-3p, hsa-miR-4772-3p, hsa-miR-6770-5p, hsa-miR-374c-3p, hsa-miR-548at-5p, hsa-miR-338-5p, hsa-miR-6756-3p, hsa-miR-625-5p, hsa-miR-619-3p, hsa-let-7g-5p, hsa-miR-6862-3p, hsa-miR-3138, hsa-miR-302f, hsa-miR-606, hsa-miR-8089, hsa-miR-3606-5p, hsa-miR-139-3p, hsa-miR-4674, hsa-miR-6752-3p, hsa-miR-23a-5p, hsa-miR-337-3p, hsa-miR-4725-5p,
hsa-miR-504-5p, hsa-miR-371b-3p, hsa-miR-3184-5p, hsa-miR-545-5p, hsa-miR-4466, hsa-miR-22-3p, hsa-miR-30c-2-3p, hsa-miR-6127, hsa-miR-6860, hsa-miR-491-5p, hsa-miR-548d-5p, hsa-miR-3665, hsa-miR-142-3p, hsa-miR-23b-5p, hsa-miR-450a-5p, hsa-miR-5584-5p, hsa-miR-6894-3p, hsa-miR-455-3p, hsa-miR-320d, hsa-miR-4485-5p, hsa-miR-374b-3p, hsa-miR-3925-5p, hsa-miR-4732-5p, hsa-miR-3201, hsa-miR-615-3p,
hsa-miR-610, hsa-miR-6760-5p, hsa-miR-515-3p, hsa-miR-7156-3p, hsa-miR-548ap-3p, hsa-miR-140-5p, hsa-miR-500a-5p, hsa-miR-875-3p, hsa-miR-6508-5p, hsa-miR-449b-5p, hsa-miR-891b, hsa-miR-3674, hsa-miR-6838-5p, hsa-miR-99a-5p, hsa-miR-4671-3p, hsa-miR-4667-3p, hsa-miR-7155-5p, hsa-miR-3143, hsa-miR-320a-3p, hsa-miR-4433a-3p, hsa-miR-1289, hsa-miR-6836-3p, hsa-miR-892b, hsa-miR-548au-3p, hsa-miR-513c-5p,
hsa-miR-136-3p, hsa-miR-4699-3p, hsa-miR-4690-3p, hsa-miR-4514, hsa-miR-4677-3p, hsa-miR-548aj-5p, hsa-miR-548am-3p, hsa-miR-30d-5p, hsa-miR-383-5p, hsa-miR-516a-3p, hsa-miR-623, hsa-miR-29c-3p, hsa-miR-548aj-3p, hsa-miR-4726-3p, hsa-miR-100-5p, hsa-miR-1225-3p, hsa-miR-4429, hsa-miR-34b-3p, hsa-miR-500a-3p, hsa-miR-1197, hsa-miR-4474-3p, hsa-miR-4278, hsa-miR-224-5p, hsa-miR-5007-3p, hsa-miR-376a-5p,
hsa-miR-214-5p, hsa-miR-3977, hsa-miR-139-5p, hsa-miR-4503, hsa-miR-301b-3p, hsa-miR-6870-5p, hsa-miR-6879-3p, hsa-miR-624-5p, hsa-miR-30d-3p, hsa-miR-3165, hsa-miR-4291, hsa-miR-33a-5p, hsa-miR-6823-5p, hsa-miR-6081, hsa-miR-548a-5p, hsa-miR-608, hsa-miR-6808-5p, hsa-miR-218-1-3p, hsa-miR-548h-5p, hsa-miR-365a-3p, hsa-miR-637, hsa-miR-7158-5p, hsa-miR-4781-3p, hsa-miR-4697-3p, hsa-let-7a-5p,
hsa-miR-1244, hsa-miR-4715-3p, hsa-miR-4423-5p, hsa-miR-4450, hsa-miR-548n, hsa-miR-6130, hsa-miR-93-3p, hsa-miR-1243, hsa-miR-493-3p, hsa-miR-4701-3p, hsa-miR-3910, hsa-miR-4698, hsa-miR-127-5p, hsa-miR-151a-3p, hsa-miR-512-3p, hsa-miR-34a-5p, hsa-miR-6808-3p, hsa-miR-5692a, hsa-miR-4685-3p, hsa-miR-559, hsa-miR-3169, hsa-miR-216a-5p, hsa-miR-8485, hsa-miR-6864-3p, hsa-miR-3130-3p,
hsa-miR-3065-3p, hsa-miR-4679, hsa-miR-148a-3p, hsa-miR-96-3p, hsa-miR-6833-3p, hsa-miR-155-5p, hsa-miR-335-3p, hsa-miR-4735-5p, hsa-miR-2681-5p, hsa-miR-7157-5p, hsa-miR-4711-3p, hsa-miR-7151-3p, hsa-miR-548ab, hsa-miR-6827-3p, hsa-miR-6878-5p, hsa-miR-4794, hsa-miR-7850-5p, hsa-miR-4444, hsa-miR-548j-5p, hsa-miR-6888-3p, hsa-miR-4287, hsa-miR-8070, hsa-miR-374b-5p, hsa-miR-6806-3p, hsa-miR-3616-5p,
hsa-miR-3691-3p, hsa-miR-6819-5p, hsa-miR-101-3p, hsa-miR-3156-3p, hsa-miR-4709-5p, hsa-miR-6165, hsa-miR-326, hsa-miR-4279, hsa-miR-545-3p, hsa-miR-526b-5p, hsa-miR-1185-1-3p, hsa-miR-205-3p, hsa-miR-4418, hsa-miR-539-5p, hsa-miR-3179, hsa-miR-212-5p, hsa-miR-767-5p, hsa-miR-18b-5p, hsa-miR-3133, hsa-miR-6764-5p, hsa-miR-588, hsa-miR-3670, hsa-miR-3942-5p, hsa-miR-4784, hsa-miR-6867-3p,
hsa-miR-3689a-3p, hsa-miR-6839-5p, hsa-miR-542-3p, hsa-miR-548d-3p, hsa-miR-378a-5p, hsa-miR-604, hsa-miR-4753-5p, hsa-miR-3145-5p, hsa-miR-4693-5p, hsa-miR-518b, hsa-miR-6795-3p, hsa-miR-340-5p, hsa-miR-371a-3p, hsa-miR-211-5p, hsa-miR-1278, hsa-miR-221-3p, hsa-miR-4482-5p, hsa-miR-496, hsa-miR-3155b, hsa-miR-3667-3p, hsa-miR-574-3p, hsa-miR-129-5p, hsa-miR-1182, hsa-miR-1258, hsa-miR-514b-5p,
hsa-miR-3180-3p, hsa-let-7f-2-3p, hsa-let-7f-5p, hsa-miR-548bb-5p, hsa-miR-7-5p, hsa-miR-1183, hsa-miR-4790-3p, hsa-miR-4255, hsa-miR-6861-5p, hsa-miR-1260a, hsa-miR-6785-5p, hsa-miR-548av-5p, hsa-miR-451a, hsa-miR-550a-3p, hsa-miR-3064-5p, hsa-miR-193b-5p, hsa-miR-5000-5p, hsa-miR-5190, hsa-miR-4317, hsa-miR-4704-3p, hsa-miR-6855-5p, hsa-miR-520d-5p, hsa-miR-331-3p, hsa-miR-106a-5p, hsa-miR-3923,
hsa-miR-514a-3p, hsa-miR-1-3p, hsa-miR-3180, hsa-miR-548ad-5p, hsa-miR-548t-3p, hsa-miR-4307, hsa-miR-6771-5p, hsa-miR-1284, hsa-miR-2467-3p, hsa-miR-4726-5p, hsa-miR-4297, hsa-miR-548u, hsa-miR-548e-3p, hsa-miR-5683, hsa-miR-651-3p, hsa-miR-3116, hsa-miR-548ao-5p, hsa-miR-888-5p, hsa-miR-6874-5p, hsa-miR-4782-3p, hsa-miR-429, hsa-miR-1236-5p, hsa-miR-1470, hsa-miR-2276-3p, hsa-miR-371b-5p,
hsa-miR-4318, hsa-miR-483-3p, hsa-miR-380-5p, hsa-miR-31-5p, hsa-miR-6783-5p, hsa-miR-3190-5p, hsa-miR-9-5p, hsa-miR-4693-3p, hsa-miR-194-5p, hsa-miR-6073, hsa-miR-3196, hsa-miR-519e-3p, hsa-miR-340-3p, hsa-miR-4437, hsa-miR-18a-3p, hsa-miR-6511b-5p, hsa-miR-760, hsa-miR-188-5p, hsa-miR-1303, hsa-miR-6883-5p, hsa-miR-6734-3p, hsa-miR-4761-5p, hsa-miR-6728-3p, hsa-miR-6881-3p, hsa-miR-4472,
hsa-miR-4290, hsa-miR-4688, hsa-miR-4654, hsa-miR-1251-3p, hsa-miR-125a-3p, hsa-miR-8062, hsa-miR-500b-5p, hsa-miR-4716-3p, hsa-miR-1285-3p, hsa-miR-10b-5p, hsa-miR-6866-5p, hsa-miR-503-5p, hsa-miR-508-5p, hsa-miR-3934-3p, hsa-miR-7848-3p, hsa-miR-5681b, hsa-miR-6825-5p, hsa-miR-411-3p, hsa-miR-6811-3p, hsa-miR-302d-3p, hsa-miR-655-3p, hsa-miR-4504, hsa-miR-6512-3p, hsa-miR-612, hsa-miR-6731-5p,
hsa-miR-4738-3p, hsa-miR-561-3p, hsa-miR-605-5p, hsa-miR-6871-5p, hsa-miR-6804-3p, hsa-miR-744-3p, hsa-miR-130b-5p, hsa-miR-7106-3p, hsa-miR-548aa, hsa-miR-4524b-5p, hsa-miR-1286, hsa-miR-181b-5p, hsa-miR-3185
